Fusome
Homo sapiens, Enrichr library Jensen COMPARTMENTS

Set type: proteins located in a subcellular compartment
Resource: http://compartments.jensenlab.org/

Genes (22):
PIWIL1 RAB11A ANLN SEPTIN8 SCGB1D4 KLHL2 PKMYT1 PARD3 PIWIL4 SEPTIN6 CDK1 OTUB1 CUL1 GAS2 WEE1 BBS2 LGALS7 KIF11 KDM1A PAFAH1B1 ADAMTS13 BICD1
